Gene set: KHDRBS3
Species: Homo sapiens
Database: Harmonizome dataset Pathway Commons Protein-Protein Interactions
Description: KH domain containing, RNA binding, signal transduction associated 3.  (NCBI Entrez Gene Database, 10656)
Link: http://www.ncbi.nlm.nih.gov/gene/10656
Set type: interacting protein
Association: protein-protein associations from low-throughput or high-throughput protein-protein interaction data
Measurement: association by data aggregation

Genes (30):
CACNA1A RBM7 U2AF2 KHDRBS2 PSMF1 RBMY1A1 BMI1 SIAH1 RBMX LNX1 RBBP6 HNRNPC NUDT18 RPAP2 ZNF408 NELFB KHDRBS1 SERPINB5 FUS SNRPC PRMT1 SRSF9 UBC SGSM2 BAHD1
FBXO32 HNRNPK YTHDC1 CCDC33 PTBP2
